CNN3
Homo sapiens, miEAA, miRTarBase mature

microRNAs (27):
hsa-miR-652-3p, hsa-miR-4668-5p, hsa-miR-122-5p, hsa-miR-4255, hsa-miR-142-3p, hsa-miR-15a-5p, hsa-miR-16-5p, hsa-miR-6876-5p, hsa-miR-633, hsa-miR-27a-3p, hsa-miR-100-3p, hsa-miR-124-3p, hsa-miR-577, hsa-miR-3685, hsa-miR-7-5p, hsa-miR-375-3p, hsa-miR-202-5p, hsa-miR-28-5p, hsa-miR-1-3p, hsa-miR-651-5p, hsa-miR-888-5p, hsa-miR-337-3p, hsa-miR-561-3p, hsa-miR-548c-3p, hsa-miR-384,
hsa-miR-27b-3p, hsa-miR-4476
